septum digestion after cytokinesis
Candidozyma auris, Gene Ontology annotations

The process of physically separating the septal cell wall material by enzymatic digestion, that occurs after daughter cells are separated by cytokinesis.

Identifier: GO:0000920
Synonyms: cell separation following cytokinesis
Parent terms: is a cellular process; part of cell division
Child terms with annotated genes: primary cell septum disassembly (1)
Aspect: biological process
Evidence codes: IEA electronic annotation

Genes annotated directly (3):
- B9J08_001457: acts upstream of or within, IEA
- B9J08_002053: acts upstream of or within, IEA
- B9J08_004392: acts upstream of or within, IEA

Further genes annotated to more specific terms (1):
B9J08_002109
